Disease: spermatogenic failure 59
Species: Xenopus tropicalis
Database: Alliance of Genome Resources disease annotations
Description: A spermatogenic failure that is characterized by male infertility due to nonobstructive azoospermia that has material basis in homozygous or compound heterozygous mutation in the TERB2 gene on chromosome 15q21.1.
Identifier: DOID:0112357
Synonyms: SPGF59
Parent terms: is a autosomal recessive disease; is a spermatogenic failure; is a azoospermia
Evidence codes: IEA electronic annotation

Associated genes (1):
- terb2 (telomere repeat binding bouquet formation protein 2): implicated via orthology, IEA based on TERB2 (Hsa)
